Organism: Rattus norvegicus
Source: Gene Ontology annotations
Aspect: biological process
Evidence codes: ISO sequence orthology

Genes annotated directly (3):
- Unc13d (unc-13 homolog D): acts upstream of or within, ISO
- Abcc1 (ATP binding cassette subfamily C member 1): acts upstream of or within, ISO
- Cebpb (CCAAT/enhancer binding protein beta): involved in, ISO

GO term: granuloma formation
The formation of nodular inflammatory lesions, usually small or granular, firm, persistent, well-structured, and containing compactly grouped T lymphocytes and modified phagocytes such as epithelioid cells, giant cells, and other macrophages. Granuloma formation represents a chronic inflammatory response initiated by various infectious and noninfectious agents. The center of a granuloma consists of fused macrophages, which can become necrotic.
Identifier: GO:0002432
Parent terms: is a immune effector process; part of chronic inflammatory response
